abnormal substantia nigra pars compacta morphology
Mus musculus, Mouse Genome Informatics, Mammalian Phenotype annotations of single-gene genotypes

any structural anomaly of the posterior (dorsal) part of grey matter of the substantia nigra which contains large, polygonal, and densely packed dopamine-producing cells; pars compacta neurons are pigmented in many species

Identifier: MP:0013219
Synonyms: abnormal compact part of substantia nigra; abnormal pars compacta substantiae nigrae morphology; abnormal SNPC morphology
Parent terms: is a abnormal substantia nigra morphology

Genes whose perturbation gives this phenotype (9):
- Cntnap4 (contactin associated protein-like 4): Cntnap4<em1Smoc>/Cntnap4<em1Smoc> PMID:32194851
- Hyou1 (hypoxia up-regulated 1): Hyou1<tm1Oga>/Hyou1<+> PMID:17116640
- Il6 (interleukin 6): Il6<tm1Mur>/Il6<tm1Mur> PMID:12358740
- Kcnj6 (potassium inwardly-rectifying channel, subfamily J, member 6): Kcnj6<wv>/Kcnj6<wv> PMID:7062116; Kcnj6<wv>/Kcnj6<+> PMID:9023358
- Park7 (Parkinson disease (autosomal recessive, early onset) 7): Park7<tm1Dsp>/Park7<tm1Dsp> PMID:23019375
- Pitx3 (paired-like homeodomain transcription factor 3): Pitx3<ak>/Pitx3<ak> PMID:12829322
- Pla2g6 (phospholipase A2, group VI): Pla2g6<tm1.1Hlw>/Pla2g6<tm1.1Hlw> PMID:30088174
- Prkn (parkin RBR E3 ubiquitin protein ligase): Prkn<tm1Ykt>/Prkn<tm1Ykt> PMID:17116640
- Vps35 (VPS35 retromer complex component): Vps35<tm1.1Hlw>/Vps35<+> PMID:33257649
